# Vascular smooth muscle cell(VSMC), Embryonic stem cell

Organism: Homo sapiens
Source: CellMarker 2.0
Tissue: Embryonic stem cell
Condition: normal

Marker genes (1):
- PDGFRB (platelet derived growth factor receptor beta): experiment (PMID 22020386)

Cell Ontology: CL:0000359
Papers: SIRPA is a specific cell-surface marker for isolating cardiomyocytes derived from human pluripotent stem cells. Nature biotechnology 2011 (PMID 22020386)
